Organism: Aspergillus nidulans FGSC A4
Source: Gene Ontology annotations
Aspect: biological process
Evidence codes: IEA electronic annotation

Genes annotated directly (1):
- pmp47 (putative peroxisomal membrane protein Pmp47): involved in, IEA

Further genes annotated to more specific terms (1):
ANIA_07304

GO term: coenzyme A transmembrane transport
The process in which coenzyme A is transported across a membrane. Coenzyme A, 3'-phosphoadenosine-(5')diphospho(4')pantatheine, is an acyl carrier in many acylation and acyl-transfer reactions in which the intermediate is a thiol ester.
Identifier: GO:0035349
Synonyms: coenzyme A membrane transport
Parent terms: is a coenzyme A transport; is a purine-containing compound transmembrane transport
Child terms with annotated genes: mitochondrial coenzyme A transmembrane transport (1)
